# Meckel syndrome

Organism: Homo sapiens
Source: Human Protein Atlas

Genes (15):
- TXNDC15 (thioredoxin domain containing 15)
- CC2D2A (coiled-coil and C2 domain containing 2A)
- B9D2 (B9 domain containing 2)
- TMEM67 (transmembrane protein 67)
- TMEM107 (transmembrane protein 107)
- NPHP3 (nephrocystin 3)
- CEP290 (centrosomal protein 290)
- MKS1 (MKS transition zone complex subunit 1)
- B9D1 (B9 domain containing 1)
- TTC21B (tetratricopeptide repeat domain 21B)
- TMEM231 (transmembrane protein 231)
- TCTN2 (tectonic family member 2)
- KIF14 (kinesin family member 14)
- TMEM216 (transmembrane protein 216)
- RPGRIP1L (RPGRIP1 like)
